Gene set: ucn
Organism: Homo sapiens
Source: Harmonizome dataset GeneRIF Biological Term Annotations
Set type: biological term
Association: gene-biological term associations from literature-supported statements describing functions of genes
Measurement: association by literature curation
urocortin. This gene is a member of the sauvagine/corticotropin-releasing factor/urotensin I family. It is structurally related to the corticotropin-releasing factor (CRF) gene and the encoded product is an endogenous ligand for CRF type 2 receptors. In the brain it may be responsible for the effects of stress on appetite. In spite of the gene family name similarity, the product of this gene has no sequence similarity to urotensin II. [provided by RefSeq, Jul 2008] (NCBI Entrez Gene Database, 7349)

Genes (7):
CRH CRHBP CRHR2 MT-TS1 UCN UCN2 UCN3
